segmentation
Danio rerio, ZFIN single-gene phenotypes, by affected structure or process

The regionalization process that divides an organism or part of an organism into a series of semi-repetitive parts, or segments, often arranged along a longitudinal axis.

Identifier: GO:0035282
Parent terms: is a regionalization
Child terms with annotated genes: somitogenesis (70); blastoderm segmentation (11); segment specification (8); central nervous system segmentation (4); brain segmentation (4); trunk segmentation (8)
Aspect: biological process

Genes whose perturbation gives this phenotype (3):
- pappab (pregnancy-associated plasma protein A, pappalysin 1b): (decreased rate) WT + MO1-pappab ZDB-PUB-130309-13; (decreased rate) WT + MO2-pappab ZDB-PUB-130309-13
- mrps18b (mitochondrial ribosomal protein S18B): (absent process) WT + MO1-mrps18b ZDB-PUB-200624-6
- agap1 (ArfGAP with GTPase domain, ankyrin repeat and PH domain 1): (disrupted) TU + MO1-agap1 ZDB-PUB-191110-4

Further genes annotated to more specific terms (83):
arl6ip1, gas7a, rps19, atoh8, dsc2l, igf2a, tp53, notch1a, upf2, gon4lb, cdc25b, dub, zgc:92360, mapk14a, fgf8a, kitlga, cul2, gli2a, pabpc1a, dkk3a, foxd5, efhc2, ripply1, pard3ab, her1,
chd7, cdh2, upf1, popdc1, dsg2.1, itga5, tfap2a, aph1b, mib1, buc, lrrc8aa, dlc, chsy1, cap1, nphp3, tbx16, cthrc1a, churc1, sox17, zeb2a, kars1, fzd2, psen1, ctcf, camk2n2a,
pcdh18a, ptk7a, psen2, draxina, rgs3a, pknox1.1, igf2b, numb, sox10, dld, rapgef1a, ctnnd1, neo1a, smg6, vangl2, smg5, abraa, fbxo5, scube2, dnm2a, foxc1a, pdgfra, kank3, supt6h, setb,
tbx6, erbb2, rtf1, ccdc80, ybx1, her7, psenen, hes6
